Organism: Homo sapiens
Source: Enrichr library Allen Brain Atlas 10x scRNA 2021
Set type: marker genes of a cell type
Resource: https://portal.brain-map.org/

Up-regulated or higher (9):
CHGA, IFT122, ITPK1, LOC101927587, MARCKS, MSRB3, NEK11, PYDC2-AS1, SLC20A1

Down-regulated or lower (29):
GTF2F2, PALS2, LOC105374664, SHTN1, TLK1, ANO4, DLC1, ERBIN, TMEM108, PLPPR5, ABLIM1, NPAS3, NETO2, TCF12, KCNMB2, WWC2, GARNL3, PLPPR4, FAM135B, RGS7BP, DSCAML1, GRID2, PITPNC1, PDE4B, DAB1,
RAB3C, NAV1, DGKB, ROBO2

Gene set: Human Exc L3-5 RORB LINC01202
